Organism: Aspergillus nidulans FGSC A4
Source: Gene Ontology annotations
Aspect: biological process
Evidence codes: IBA biological aspect of ancestor

Genes annotated directly: involved in, IBA (5):
ANIA_07308 ANIA_07325 ANIA_08014 lig4 pol2

GO term: nucleotide-excision repair, DNA gap filling
Repair of the gap in the DNA helix by DNA polymerase and DNA ligase after the portion of the strand containing the lesion has been removed by pyrimidine-dimer repair enzymes.
Identifier: GO:0006297
Parent terms: is a DNA metabolic process; part of nucleotide-excision repair
